Organism: Homo sapiens
Source: Harmonizome dataset HMDB Metabolites of Enzymes
Set type: metabolite
Association: protein-metabolite associations by manual literature curation
Measurement: association by literature curation

Genes (11):
- ABCC8 (ATP binding cassette subfamily C member 8)
- CYP2C18 (cytochrome P450 family 2 subfamily C member 18)
- CYP2C19 (cytochrome P450 family 2 subfamily C member 19)
- CYP2C8 (cytochrome P450 family 2 subfamily C member 8)
- CYP2C9 (cytochrome P450 family 2 subfamily C member 9)
- KCNJ1 (potassium inwardly rectifying channel subfamily J member 1)
- SLC15A1 (solute carrier family 15 member 1)
- SLC15A2 (solute carrier family 15 member 2)
- SLC22A6 (solute carrier family 22 member 6)
- SLCO1A2 (solute carrier organic anion transporter family member 1A2)
- SLCO2B1 (solute carrier organic anion transporter family member 2B1)

Gene list: Tolbutamide
An N-sulfonylurea that consists of 1-butylurea having a tosyl group attached at the 3-position. (Chemical Entities of Biological Interest Ontology, CHEBI_27999)
Link: http://www.hmdb.ca/metabolites/HMDB15256
